# immunodeficiency with hyper IgM type 3

Organism: Rattus norvegicus
Source: Alliance of Genome Resources disease annotations
Evidence codes: IEA electronic annotation

A hyper IgM syndrome that has material basis in mutation in the TNFRSF5 gene, resulting in type 3 hyper-IgM immunodeficiency that is characterized by an inability of B cells to undergo isotype switching, an inability to mount an antibody-specific immune response, and a lack of germinal center formation.

Associated genes (1):
- Cd40 (CD40 molecule): implicated via orthology, IEA based on CD40 (Hsa)

Identifier: DOID:0060023
Synonyms: CD40 deficiency; CD40-RELATED CONDITION; HIGM3; HIGM3 syndrome; Hyper IgM Immunodeficiency Syndrome Type 3; hyper IgM syndrome 3
Parent terms: is a autosomal recessive disease; is a hyper IgM syndrome; is a combined T cell and B cell immunodeficiency
